Ferroptosis drivers, FerrDb: gene and evidence
Organism: Homo sapiens

TF: Essential for the induction of ferroptotic cell death. Transferrin can only interact with transferrin receptor and be transported into the cell when it is loaded with iron [TF promotes Ferroptosis; validated; PMID 26166707] Involved in siramesine and lapatinib-induced ferroptotic cell death. Increased following treatment with lapatinib alone or in combination with siramesine. Knocking down of transferrin resulted in decreased cell death and ROS after treatment [TF promotes Lipid ROS, Lipid ROS promotes Ferroptosis; validated; PMID 27441659]
TFRC: RNAi of transferrin receptor (TfR) inhibited ferroptosis [TFRC promotes Ferroptosis; validated; PMID 26166707] The gene targets of the enriched shRNAs are potential genes that positively regulate ferroptosis [TFRC promotes Lipid ROS, Lipid ROS promotes Ferroptosis; screened; PMID 27514700] Knockdown of TFRC suppresses CP depletion-enhanced ferroptosis [TFRC promotes Fe2+, Fe2+ promotes Ferroptosis, TFRC promotes Lipid ROS, Lipid ROS promotes Ferroptosis; validated; PMID 32283255] In conclusion, TFRC increased the iron content, mediated the release of ROS, activated mitophagy, and induced lipid peroxidation, which further promoted the ferroptosis of KGN cells [TFRC promotes iron content, iron content promotes NOX1, NOX1 promotes Lipid ROS, Lipid ROS promotes Ferroptosis, TFRC promotes PINK1, PINK1 promotes mitophagy, mitophagy promotes ACSL4, ACSL4 promotes Ferroptosis, TFRC promotes PINK1, PINK1 promotes mitophagy, mitophagy inhibits GPX4, GPX4 inhibits Ferroptosis; validated; PMID 34369274] TfRC knockdown blocked MEHP-induced ferroptosis by decreasing mitochondrial and intracellular levels of Fe2+ [TFRC promotes Ferroptosis; validated; PMID 36580806] Direct inhibition of acsl4a and tfr1a, or silencing of acsl4a and tfr1a with specific siRNA suppressed ferroptosis and pericardial edema [TFRC promotes Ferroptosis; validated; PMID 35978430] TFRC upregulation promotes ferroptosis in CVB3 infection via nucleus recruitment of Sp1 [TFRC promotes ACSL4, ACSL4 promotes Ferroptosis, TFRC inhibits GPX4, GPX4 inhibits Ferroptosis; validated; PMID 35821227] TFRC knockdown (KD) decreased artesunate (AS)-induced ferroptosis in HCC cell lines [TFRC promotes Ferroptosis; validated; PMID 37548836] TFRC knockdown inhibits iron overload, redox bursts and ferroptosis in injured FVs [TFRC promotes Ferroptosis; validated; PMID 38241836] We found TFRC knockout suppressed ferroptosis sensitivity (Fig. 2D) [TFRC promotes Ferroptosis; validated; PMID 39626178]
TFR2: RNAi of transferrin receptor (TfR) inhibited ferroptosis [TFR2 promotes Ferroptosis; validated; PMID 26166707]
SLC38A1: RNAi knockdown markedly blocked ferroptosis [SLC38A1 promotes Glutamine, Glutamine promotes Glutamate, Glutamate promotes alpha-Ketoglutarate, alpha-Ketoglutarate promotes Ferroptosis; validated; PMID 26166707] The gene targets of the enriched shRNAs are potential genes that positively regulate ferroptosis [SLC38A1 promotes Lipid ROS, Lipid ROS promotes Ferroptosis; screened; PMID 27514700] Mechanistically, silencing of lncRNA ZFAS1 attenuated ferroptosis and PF progression by lncRNA ZFAS1 acting as a competing endogenous RNA (ceRNA) and sponging miR-150-5p to downregulate SLC38A1 expression [SLC38A1 promotes Ferroptosis; deduced; PMID 32453709]
SLC1A5: Pharmacological inhibition by L-g-glutamyl-p-nitroanilide or RNAi knockdown markedly blocked ferroptosis [SLC1A5 promotes Glutamine, Glutamine promotes Glutamate, Glutamate promotes alpha-Ketoglutarate, alpha-Ketoglutarate promotes Ferroptosis; validated; PMID 26166707] Overexpression of SLC1A5 restored miR-137-mediated ferroptosis suppression [SLC1A5 promotes Glutaminolysis, Glutaminolysis promotes Lipid ROS, Lipid ROS promotes Ferroptosis; validated; PMID 29348676] In the present study, suppression of SLC1A5 inhibited ferroptosis of BC cells by reducing the levels of glutamine uptake and lipid ROS, while curcumin treatment significantly reversed this effect [SLC1A5 promotes Ferroptosis; validated; PMID 35041678]
GLS2: Both inhibitor inhibition and gene knockdown inhibit ferroptotic cell death [GSL2 promotes Glutamate, Glutamate promotes Ferroptosis; validated; PMID 26166707] Upregulated in erastin-treated wild-type MEFs, and silencing Gls2 exihibits cell death defect in wild-type MEFs treated with erastin [GLS2 promotes Ferroptosis; validated; PMID 27034505] The gene targets of the enriched shRNAs are potential genes that positively regulate ferroptosis [GLS2 promotes Lipid ROS, Lipid ROS promotes Ferroptosis; screened; PMID 27514700] GLS2 facilitates ferroptosis and impairs the malignant phenotypes of glioma in vitro [GLS2 promotes Ferroptosis; validated; PMID 35460867] GLS2 but not GLS1 can facilitate ferroptosis by promoting lipid ROS formation [GLS2 promotes Ferroptosis; validated; PMID 35895807]
GOT1: RNAi reduced ferroptosis [GOT1 promotes alpha-Ketoglutarate, alpha-Ketoglutarate promotes Ferroptosis; validated; PMID 26166707] Overexpression of miR‐9 suppressed GOT1, which subsequently reduced ferroptosis. Overexpression of GOT1 restored miR‐9 mediated ferroptosis suppression [GOT1 promotes alpha KG, alpha KG promotes Lipid ROS, Lipid ROS promotes Ferroptosis; validated; PMID 30035324]
CARS1: Required for ferroptosis in diverse cell contexts. Knockdown of CARS inhibited erastin-induced death by preventing the induction of lipid reactive oxygen species, without altering iron homeostasis [CARS1 inhibits Transsulfuration pathway, Transsulfuration pathway inhibits Ferroptosis; validated; PMID 26184909]
ALOX5: The 5-Lipoxygenase inhibitor zileuton protected HT22 neuronal cells from erastin-induced ferroptosis [ALOX5 promotes Lipid ROS, Lipid ROS promotes Ferroptosis; validated; PMID 26235588] Silencing ALOX genes made cells resistant to ferroptosis [ALOX5 promotes PUFAs peroxidation, PUFAs peroxidation promotes Ferroptosis; validated; PMID 27506793] In addition, knockdown of 5-LOX expression by siRNA also protected ccRCC cells from erastin-induced ferroptosis  [ALOX5 promotes Ferroptosis; validated; PMID 36192773] ALOX5 Knockout increased ferroptosis resistance of BCa cells in vivo [ALOX5 promotes Ferroptosis; validated; PMID 38062004] ALOX5 inhibition protects against dopaminergic neurons undergoing ferroptosis [ALOX5 promotes Ferroptosis; validated; PMID 37121496] ALOX5 promotes autophagy-dependent ferroptosis by activating the AMPK/mTOR pathway in melanoma [ALOX5 promotes AMPK, AMPK inhibits mTOR, mTOR inhibits Ferroptosis; validated; PMID 37080437]
KEAP1: Knockdown of Keap1 reversed loss of p62-increased degradation of NRF2 in ferroptosis. Keap1 knockdown led to resistance to erastin-induced and sorafenib-induced growth inhibition with decreased ferroptotic events in the absence or presence of p62 knockdown [KEAP1 inhibits NFE2L2, NFE2L2 inhibits Ferroptosis; validated; PMID 26403645] Keap 1 silencing decreased ferroptosis [KEAP1 inhibits NFE2L2, NFE2L2 inhibits Ferroptosis; validated; PMID 28012440] Keap1 inhibition promotes resistance to ferroptosis [KEAP1 promotes Ferroptosis; validated; PMID 28805788] not given [KEAP1 promotes Ferroptosis; screened; PMID 32939090] The expression levels of ferroptosis promoting proteins p53, KEAP1, COX2, BAX and activated Caspase-3 (ΔCaspase-3) were significantly increased [KEAP1 promotes Ferroptosis; deduced; PMID 35919817] Together, our data reveal that KEAP1 deficiency or mutation in lung cancer cells promotes ferroptosis resistance to class 2 FINs but does not affect ferroptosis sensitivity to the class 3 FIN [KEAP1 inhibits NRF2, NRF2 promotes FSP1, FSP1 inhibits Ferroptosis; validated; PMID 35459868] Furthermore, silencing Keap1 reduced ferroptosis and prevented trabectedin-induced GSH downregulation in NSCLC cells [KEAP1 inhibits NRF2, NRF2 inhibits Ferroptosis; validated; PMID 36396105] Furthermore, silencing Keap1 reduced ferroptosis and prevented trabectedin-induced GSH downregulation in NSCLC cells [KEAP1 inhibits NRF2, NRF2 inhibits Ferroptosis; validated; PMID 36396105] In this study, we showed that the loss of function in KEAP1 results in resistance to ferroptosis [KEAP1 promotes Ferroptosis; validated; PMID 39490240]
HMOX1: Zinc protoporphyrin IX, a HO-1 inhibitor, prevented Erastin-triggered ferroptotic cancer cell death. Overexpression accelerates erastin-induced cell death [HMOX1 promotes Lipid ROS, Lipid ROS promotes Ferroptosis; validated; PMID 26405158] Inhibiting HO-1 effectively attenuated BAY-induced ferroptotic cell death. Defective HO-1 expression significantly rescued cell survival suppressed by BAY [HMOX1 promotes Ferroptosis; validated; PMID 29274359] Enhances the ferroptotic process in PRDX6-silenced cells by promoting cellular accumulation of ferrous ions. Overexpression increases both erastin and RSL-3-induced lipid ROS [HMOX1 promotes Ferroptosis; validated; PMID 31036877] Excessive activation of HO-1 via Nrf2–SLC7A11–HO-1 hierarchy contributes to RPE ferroptosis [HMOX1 promotes cellular ferrous accumulation, cellular ferrous accumulation promotes Ferroptosis, HMOX1 promotes TFR, TFR promotes iron accumulation, iron accumulation promotes Ferroptosis, HMOX1 inhibits SLC40A1, SLC40A1 inhibits iron accumulation, iron accumulation promotes Ferroptosis; validated; PMID 33895485] HMOX1 upregulation promotes ferroptosis in diabetic atherosclerosis [HMOX1 promotes Lipid ROS, Lipid ROS promotes Ferroptosis, HMOX1 promotes iron overload, iron overload promotes Ferroptosis; validated; PMID 34508760] Finally, inhibition or induction of Hmox1 decreased or increased cardiac ferroptosis in SCD mice, respectively [HMOX1 promotes Ferroptosis; validated; PMID 34388243] HO-1 Contributes to Luteolin-Triggered Ferroptosis in Clear Cell Renal Cell Carcinoma via Increasing the Labile Iron Pool and Promoting Lipid Peroxidation [HMOX1 promotes Ferroptosis; validated; PMID 35656025] Pharmacological inhibition of HO-1 inhibits AA-induced ferroptosis in BC cells [HMOX1 promotes Ferroptosis; validated; PMID 36584429] Both treatment with HO-1 repressor Zinc protoporphyrin IX (ZnPP) and knockout of Ho-1 gene clearly rescued photoreceptor cells against ferroptosis arising from atRAL overload [HMOX1 promotes Ferroptosis; validated; PMID 36509314] HMOX1 Promotes Ferroptosis Induced by Erastin in Lens Epithelial Cell through Modulates Fe2+ Production [HMOX1 promotes Ferroptosis; validated; PMID 36300537] HMOX1 Promotes Ferroptosis in Mammary Epithelial Cells via FTH1 and Is Involved in the Development of Clinical Mastitis in Dairy Cows [HMOX1 promotes FTH1, FTH1 promotes Ferroptosis; validated; PMID 36421410] HO-1 can increase the accumulation of ferrous in the cell to induce ferroptosis [HMOX1 promotes Ferroptosis; validated; PMID 36696656] Further, heme oxygenase-1 aggravated ferroptosis after spinal cord injury, while fibroblast growth factor 21 inhibited ferroptosis by downregulating heme oxygenase-1 [HMOX1 promotes Ferroptosis; deduced; PMID 38051901] Inhibition of HO-1 prevents ferroptosis [HMOX1 promotes Ferroptosis; validated; PMID 38642409] Suppressing HO-1 alleviates ferroptosis in erastin-treated HT-22 cells [HMOX1 promotes Ferroptosis; validated; PMID 39159887] High levels of Hmox1 promote MDFC ferroptosis and exacerbate plaque instability [HMOX1 promotes Ferroptosis; validated; PMID 39255694] SQSTM1-, HMOX1-, and PTGS2-knockdown reduces nicotine-induced ferroptosis and injury in HUVECs [HMOX1 promotes Ferroptosis; validated; PMID 39719169]
ATG5: Knockout or knockdown limited erastin-induced ferroptosis [ATG5 promotes Ferroptosis; validated; PMID 27245739] Potential positive regulators of ferroptosis. Knockout of ATG5 led to significantly lower levels of erastin-induced ferroptosis in a dose- and time-dependent manner [ATG5 promotes Lipid ROS, Lipid ROS promotes Ferroptosis; validated; PMID 27514700] The present study shows that ATG5 knockdown attenuates autophagy-induced ferroptosis, which may offer a novel potential approach for ischemic stroke treatment [ATG5 inhibits GPX4, GPX4 inhibits Ferroptosis; validated; PMID 36522583]
ATG7: Knockout or knockdown limited erastin-induced ferroptosis [ATG7 promotes Ferroptosis; validated; PMID 27245739] Silencing the ATG7 gene promoted the proliferation and migration in osteosarcoma cells, suppressing the oxidative stress and ferroptosis process [ATG7 inhibits FTH1, FTH1 inhibits Ferroptosis; validated; PMID 36254233]
NCOA4: Inhibition suppressed ferroptosis, and overexpression promoted ferroptosis [NCOA4 inhibits FTH1, FTH1 inhibits Ferroptosis; validated; PMID 27245739] Elimination of NCOA4 expression by RNAi knockdown significantly block ferroptosis [NCOA4 promotes Lipid ROS, Lipid ROS promotes Ferroptosis; validated; PMID 27514700] Additionally, NCOA4 expression was inhibited, which reduced degradation of ferritin and suppressed ferroptosis [NCOA4 inhibits FTMT inhibits Ferroptosis; deduced; PMID 32810738] Both in vivo and in vitro, NCOA4 deletion notably abrogated ferritinophagy caused by I/R injury and thus inhibited ferroptosis [NCOA4 promotes Ferroptosis; validated; PMID 34634471] NCOA4 mediates the release of iron ions and induces the occurrence of ferroptosis [NCOA4 promotes Ferroptosis; deduced; PMID 36398583] As shown in Fig. 5D, NCOA4 knockdown inhibited the IR-induced reduction of FTH (Fig. 5D), significantly decreased the level of intracellular free iron (Fig. 5E), and mitigated IR-induced ferroptosis of HIEC cells, as indicated by decreased lipid ROS and PTGS2, and elevated GSH (Fig. 5F–H) [NCOA4 promotes Ferroptosis; validated; PMID 35932693] Functionally, NCOA4 knockdown inhibited ferroptosis and alleviated HL-1 cell death induced by PM2.5 [NCOA4 promotes Ferroptosis; validated; PMID 36610517] NCOA4 knockdown decelerated BeSO4-induced ferritinophagy and ferroptosis in 16HBE cells [NCOA4 inhibits FTH1, FTH1 inhibits Ferroptosis; validated; PMID 36843388] NCOA4 overexpression increases sensitivity to SF-induced ferroptosis [NCOA4 promotes Ferroptosis; validated; PMID 36660932] ARA70 knockdown inhibited tBH-induced ferroptosis and inflammation in RGCs [NCOA4 promotes Ferroptosis; validated; PMID 37903234] NCOA4 inhibition attenuated ferritinophagy-induced ferroptosis [NCOA4 promotes Ferroptosis; validated; PMID 38663454] Both in vivo and in vitro experiments showed that FTO and NCOA4 abrogated the protective effects of USP18 against ferritinophagy-mediated ferroptosis [NCOA4 promotes Ferroptosis; validated; PMID 39331352]
ALOX12: Silencing ALOX genes made cells resistant to ferroptosis [ALOX12 promotes PUFAs peroxidation, PUFAs peroxidation promotes Ferroptosis; validated; PMID 27506793] 12‐LOX inhibitors prevented cell death, whereas ALOX12 overexpression significantly enhanced cell death. ALOX12 expression was gradually elevated during the erastin or RSL3 treatments, and was stable in the late stage of ferroptosis [ALOX12 promotes Ferroptosis; validated; PMID 28837253] An essential factor of p53-dependent ferroptosis. Loss of one Alox12 allele is sufficient to abrogate p53-mediated ferroptosis [ALOX12 promotes PUFAs-OOH, PUFAs-OOH promotes Ferroptosis; validated; PMID 30962574] Hydrogen sulfide guards myoblasts from ferroptosis by inhibiting ALOX12 acetylation [ALOX12 promotes Lipid peroxide, Lipid peroxide promotes Ferroptosis; deduced; PMID 33290842] Activation of ALOX12 by a multi-organelle-orienting photosensitizer drives ACSL4-independent cell ferroptosis [ALOX12 promotes Ferroptosis; validated; PMID 36517470]
ALOX12B: Silencing ALOX genes made cells resistant to ferroptosis [ALOX12B promotes PUFAs peroxidation, PUFAs peroxidation promotes Ferroptosis; validated; PMID 27506793]
ALOX15: Silencing ALOX genes made cells resistant to ferroptosis [ALOX15 promotes PUFAs peroxidation, PUFAs peroxidation promotes Ferroptosis; validated; PMID 27506793] SAT1- and ROS-induced ferroptosis was completely abrogated by PD146176, an ALOX15-specific inhibitor [ALOX15 promotes Lipid ROS, Lipid ROS promotes Ferroptosis; validated; PMID 27698118] Liproxstatin-1 inhibited the 15-LOX enzymatic activity and suppressed ferroptosis [ALOX15 promotes PE, PE promotes Ferroptosis; validated; PMID 27842066] Suppression of ferroptosis following ALOX15 silencing was detected in cancer cells. Cells with exogenous expression of ALOX15 had an increased cell death rate following RSL3 treatment [ALOX15 promotes Ferroptosis; validated; PMID 28837253] Indeed, knocking down (KD) of 15-LOX in M2 RAW 264.7 macrophages and EOC 20 cells resulted in significantly reduced sensitivity to ferroptosis triggered by RSL3 (Figs. 1e,f and supplementary Fig. 1e, f) [ALOX15 promotes Ferroptosis; validated; PMID 32080625] ALOX15 and 15B inhibition, but not ALOX12B, protects against RSL3-induced ferroptosis in LUHMES cells [ALOX15 promotes Ferroptosis; validated; PMID 36581060] We also demonstrated that the contribution of ALOX15 to ischemia injury was dependent on its well established peroxidizing activity that results in accumulation of oxPEs with subsequent occurrence of ferroptosis [ALOX15 promotes Ferroptosis; validated; PMID 35970840] Knockdown of ALOX15 suppressed EBF3 overexpression‐mediated promotion of RSL3‐induced ferroptosis of AML cells [ALOX15 promotes Ferroptosis; validated; PMID 37271497] Pharmacological Inhibition of Alox15 Inhibits Ferroptosis and Attenuates I/R-Induced Heart Damage [AlOX15 promotes Ferroptosis; validated; PMID 36987924] Silencing of ALOX15 reduces ferroptosis and inflammation induced by cerebral ischemia-reperfusion by regulating PHD2/HIF2α signaling pathway [ALOX15 promotes PHD2, PHD2 inhibits HIF-2α, HIF-2α inhibits Ferroptosis; validated; PMID 37154013]
ALOX15B: Silencing ALOX genes made cells resistant to ferroptosis. Erastin-induced cell death was rescued by silencing either ALOX15B or ALOXE3, which supported the hypothesis that lipoxygenases are required for ferroptosis [ALOX15B promotes PUFAs peroxidation, PUFAs peroxidation promotes Ferroptosis; validated; PMID 27506793] The qPCR results showed that the expression levels of HSPB5, Alox8, PTGS2 and ACSF2, which were positively related to  ferroptosis, were significantly up-regulated after Rotenone treated mBOs ([2-ΔCt_Rotenone/2-ΔCt_PBS] > 1.2) [ALOX15B promotes Ferroptosis; deduced; PMID 35919817] ALOX15 and 15B inhibition, but not ALOX12B, protects against RSL3-induced ferroptosis in LUHMES cells [ALOX15B promotes Ferroptosis; validated; PMID 36581060] This suggested that knockdown of ALOX15B may reduce ferroptosis [ALOX15B promotes Ferroptosis; validated; PMID 36801644]
ALOXE3: Silencing ALOX genes made cells resistant to ferroptosis. Erastin-induced cell death was rescued by silencing either ALOX15B or ALOXE3, which supported the hypothesis that lipoxygenases are required for ferroptosis [ALOXE3 promotes PUFAs peroxidation, PUFAs peroxidation promotes Ferroptosis; validated; PMID 27506793] ALOXE3 knockdown renders GBM cells resistant to p53-induced ferroptosis [ALOXE3 promotes Ferroptosis; validated; PMID 33579899]
PHKG2: U-2-OS cells became resistant to erastin upon PHKG2 silencing. Erastin-treated HT-1080 cells were rescued by shPHKG2 [PHKG2 promotes PUFAs peroxidation, PUFAs peroxidation promotes Ferroptosis; validated; PMID 27506793] In conclusion, PHKG2 facilitates RSL3-induced ferroptosis in H. pylori-positive GC cells by promoting ALOX5 expression [PHKG2 promotes ALOX5, ALOX5 promotes Ferroptosis; validated; PMID 36948350]
ACO1: The gene targets of the enriched shRNAs are potential genes that positively regulate ferroptosis [ACO1 promotes Lipid ROS, Lipid ROS promotes Ferroptosis; screened; PMID 27514700] Overexpression of IRP1 significantly promotes erastin- and RSL3-induced ferroptosis [ACO1 promotes TFRC, TFRC promotes Ferroptosis, ACO1 inhibits FPN, FPN inhibits Ferroptosis, ACO1 inhibits FTH1, FTH1 inhibits Ferroptosis; validated; PMID 34386079] We identified IRP1 and Mfrn1 as tumor suppressors by inducing ferroptosis in HCC cells [ACO1 promotes Mfrn1, Mfrn1 promotes Ferroptosis; validated; PMID 35121990]
G6PDX: The gene targets of the enriched shRNAs are potential genes that positively regulate ferroptosis [G6PDX promotes Lipid ROS, Lipid ROS promotes Ferroptosis; screened; PMID 27514700]
ULK1: Potential positive regulators of ferroptosis. Knockout of ULK1 led to significantly lower levels of erastin-induced ferroptosis in a dose- and time-dependent manner [ULK1 promotes Lipid ROS, Lipid ROS promotes Ferroptosis; validated; PMID 27514700]
ATG3: Potential positive regulators of ferroptosis. Knockout of ATG3 greatly reduced the sensitivity of MEFs to ferropotosis, and reconstituting ATG3 back to these cells restored the ferroptosis sensitivity [ATG3 promotes Lipid ROS, Lipid ROS promotes Ferroptosis; validated; PMID 27514700]
ATG4D: Potential positive regulators of ferroptosis [ATG4D promotes Lipid ROS, Lipid ROS promotes Ferroptosis; screened; PMID 27514700]
